InterPro Predicted Protein Domain Annotations
Organism: Homo sapiens
Source: Harmonizome
Protein domains predicted for gene products based on sequence similarity to known domain signatures

## TRAPP II complex, TRAPPC10
Genes: TRAPPC10

## Peptidase S1A, matripase
Genes: ST14

## DNA glycosylase, G/T mismatch
Genes: TDG

## Protein of unknown function DUF4561
Genes: SPACA9

## Mig-6 domain
Genes: ERRFI1, TNK2

## Centrosomal protein kizuna
Genes: KIZ

## Peptidase S1A, plasmin
Genes: PLG

## Argininosuccinate lyase
Genes: ASL

## CC chemokine receptor 10
Genes: CCR10

## Uncharacterised domain NUC202
Genes: PELP1

## Suppressor of fused
Genes: SUFU

## Trimethyllysine dioxygenase
Genes: TMLHE

## Titin Z
Genes: TTN

## Phosducin
Genes: PDC, PDCL

## Dysbindin
Genes: DBNDD1, DBNDD2, DTNBP1

## Mammalian defensins
Genes: DEFA1, DEFA3, DEFA4, DEFA5, DEFA6

## Green fluorescent protein
Genes: HMCN1, NID1, NID2

## Glucagon
Genes: GCG

## Profilin
Genes: PFN1, PFN2, PFN3, PFN4

## CXC chemokine receptor 5
Genes: CXCR5

## Taurine catabolism dioxygenase TauD/TfdA
Genes: BBOX1, TMLHE

## Tankyrase-1
Genes: TNKS

## DALR anticodon binding
Genes: DALRD3, RARS1, RARS2

## Arginase
Genes: ARG1, ARG2

## Protein of unknown function DUF4660
Genes: C1orf52

## Protein of unknown function DUF92, TMEM19
Genes: FAABTP

## Bardet-Biedl syndrome 4 protein
Genes: BBS4

## Protein of unknown function DUF2045
Genes: KIAA0930

## S-adenosylmethionine decarboxylase
Genes: AMD1

## GREB1
Genes: GREB1, GREB1L

